# PAK4 (p21 (RAC1) activated kinase 4)

Organism: Homo sapiens
Source: KEA3, PhosphoNetworks.rawKSI library
Content: substrates found on protein microarrays (PhosphoNetworks)

Substrates (231):
NUCLEOLIN CFAP20 PARK7 FBXO3 GPBP1L1 ASAP3 CSRP3 AGFG2 MAGEA9 POLD4 ZSCAN21 ARFGAP2 HNRNPK BAD FAM110A MTA1 FAM110D GEMIN7 RBM38 FIP1L1 RBM46 VHL KHNYN MYRF CENPS
UBE2K PAGE4 CUEDC2 FOXN3 TEAD3 UHMK1 NFATC3 ZHX1 SUMO1 TSN DNAJB6 SYNJ2 RAN ZNF765 AKR1A1 ASAP2 MBNL3 SUB1 HLCS ZNF519 RNF114 EIF4ENIF1 EXOSC7 UBE2B KLHL25
MYL12B MBD4 HDAC8 ERCC6L PTMA RXRA GSPT1 TRNAU1AP LARP1 POP7 ZNF597 NECAB1 DDX17 CEP43 KLHDC4 DCP1A SNUPN CBFB NRIP3 FAM193B AFF4 PSMA6 ZNF45 PPP1R8 LUC7L2
FOXN2 CDK9 PRDX1 GCLC IRF8 GNA12 TRIR EXOSC3 FBP1 CTTN PHF21B SMYD2 ZBTB12 ZSCAN26 TADA3 PAXBP1 PIR HMGN1 TAF6 GTF2IRD2 SART3 WNK1 BARX1 ZHX2 DNMT3A
HSPA2 OTUD7B KHDRBS1 FAR1 CBL TFAP2C GPBP1 RGN TMIGD2 KLHL29 LRCH3 BFAR DSE PPP2R1A QKI TP53 SSBP2 RPA2 ZNF738 ZNF281 MEOX1 IRF6 UBE2A NUP107 TRIM29
TIA1 CSRP1 LZTFL1 HHAT POLR3D CSDC2 CSTF2T ZNF514 PSPC1 LOXL1 PLEKHA4 MORN1 C22orf31 ZCCHC14 NUDT1 WWTR1 CC2D1A ZAP70 EIF4B PIM2 MDFI PUM1 SSBP4 PITX1 RUVBL2
ZC3H11A ARAP1 APBB1 ZDHHC5 CREB3L1 RLIM RAD23B RBBP5 ZNF784 SUMO4 SP100 MRE11 RCHY1 EED UTP18 NUP133 MLX KHDRBS2 BCL3 C5orf24 PNPT1 MRPL10 PMS2P3 PCBD1 SUMO3
ACAP2 NUSAP1 SSX2 NACC2 SAP30BP ZNF28 MAPK12 ANKS1A DDX19A LINC00471 DHX29 ZNF263 MYL9 PHAX CWC25 CBX1 NFKB1 POLA2 HIRIP3 ZNF280A CDCA7L UBE2V2 NOC2L RNH1 HCLS1
HDAC1 ASPSCR1 MITF SOX10 RBM17 ABRACL NDN MAGEA12 PPP1R13L PER1 ASCC1 NFATC4 PLK1 TERF2 NRF1 RABL3 EIF4H COPS6 CDC25A NCOA4 NKRF ABI2 SHC3 RNF10 TERF2IP
SUMO2 ATF7 ZSCAN20 TBC1D22A JADE1 MYOG
